# Shox2

Organism: Mus musculus
Source: miEAA, miRTarBase mature

microRNAs (3):
mmu-miR-92a-3p mmu-miR-20a-5p mmu-miR-17-5p
